# Arginine kinases (CKS)

Organism: Drosophila melanogaster
Source: FlyBase gene groups

Members (4):
- CG30274 (uncharacterized protein)
- Argk1 (Arginine kinase 1)
- Argk2 (Arginine kinase 2)
- CG4546 (uncharacterized protein)

Identifier: FBgg0001275
Parent terms: subgroup of Kinases (KIN)
